ATP:phosphate antiporter activity
Xenopus laevis, Gene Ontology annotations

Enables the transfer of ATP from one side of a membrane to the other according to the reaction: ATP(out) + phosphate(in) = ATP(in) + phosphate(out).

Identifier: GO:0140987
Synonyms: ATP:inorganic phosphate antiporter activity; inorganic phosphate:ATP antiporter activity
Parent terms: is a ATP transmembrane transporter activity; is a organophosphate:phosphate antiporter activity
Aspect: molecular function
Evidence codes: ISS sequence or structural similarity

Genes annotated directly (2):
- slc25a24.L (solute carrier family 25 member 24 L homeolog): enables, ISS
- slc25a24.S (solute carrier family 25 member 24 S homeolog): enables, ISS
